Organism: Homo sapiens
Source: Enrichr library TargetScan microRNA 2017
Set type: predicted targets of a microRNA
Resource: http://www.targetscan.org/

Genes (1986):
SNX22, DENND4C, TBC1D2B, ARB2A, ZKSCAN3, RBFA, MIER1, IRAK4, TMEM267, COX18, SLC26A4, LRCH1, ZNF93, ARMH3, ZNF347, RNASE13, OLA1, EDARADD, TTC23, C11orf21, NHLRC3, SGCB, SLC45A3, OSBPL1A, SIAH3,
IFT22, PHAX, GON4L, BAGE3, TLN1, PDYN, PRELP, PLEKHS1, PGPEP1L, EIF5B, EPM2A, ATP6V1B1, NMRK1, HOOK3, ERG, MGAT4A, SLC25A12, ALG10B, PAQR4, RBM12, NME3, DRC3, SMIM7, SHOX, GRIA4,
ADGRF5, SMDT1, RGS4, CHML, WFDC5, WDR33, CPT1A, PPARGC1B, SHPRH, ADPGK, ITIH5, AGO4, CABP4, GNAI2, SLC41A2, PPM1F, ARHGAP33, KLF13, ST8SIA2, AHNAK2, CCDC39, COPZ1, MYT1, ERAP2, GCK,
TTPAL, NPAP1, TGFBR3, ZNF250, CDSN, OTUB1, HPD, NAA50, ROCK2, STX12, WASF2, CYP2W1, ARX, NOL9, ZC3H4, GIMAP1, HAPLN4, GPHB5, ZCCHC3, CNDP2, ATRX, SHB, SPACA1, ATP5IF1, HOXA13,
C1QTNF8, CRPPA, SLC17A4, C1QTNF9, ITGA9, PECAM1, SRPRB, FAM20A, MEF2A, PARVA, SCARA3, TRPS1, RNASE9, RAB26, DOK6, CMTM6, SLCO6A1, SLC38A10, AP3M1, SLC39A3, P2RY13, ISG20L2, LIMD1, RNF8, DPY19L2,
REEP6, FOXJ1, KLK10, CDKAL1, GRPEL1, RRM2B, TBL1X, PADI4, CERS1, CHST11, ASAP2, MYD88, ADARB2, KMT2A, RAD51B, FAM161B, SLC24A4, PRRX1, PHF24, SLC2A6, SACK1H, NCKAP5L, CNP, MAP3K11, HTR4,
EP400, RCSD1, IYD, KLF12, ZNF518A, CACNA1I, SNX30, ZNF519, IGSF11, RRBP1, TMEM9, VWA1, PEG3, MASP1, AMT, H2AZ2, ZC3H7B, ZNF395, SERPINB9, ST6GAL2, B3GNT5, GLB1L2, ZNF814, KLRD1, ZNF785,
HPS1, SDC3, ADSS1, GPR143, MAT1A, HNRNPA1, HTT, KIF19, NOL4, SCN1B, TTLL11, NUP210, HSD3B2, ZNF609, USP36, BIRC5, PCGF3, FCER2, PCDHA9, MAFF, LDLRAD3, AHRR, SLCO1A2, BTN2A1, KLHL5,
ARHGAP31, SLC29A2, TNC, DCAF10, ERMAP, SIK3, NRG3, EXOC3L2, PCSK2, VASH1, FPGS, CDS2, COL15A1, CYP2B6, TPM3, OSBP2, PLP2, ARCN1, PITPNA, SHC3, R3HCC1, FAM217A, PHACTR4, LEPR, FEM1C,
DNMT1, TOMM34, DNM1, FRAT2, ST3GAL2, TULP4, CREB3L1, LMTK2, EEF2KMT, C1RL, EZR, COMMD7, MVB12B, SHE, LRP2BP, RGPD6, PTHLH, BICDL1, TNFSF10, SPN, NFE2L1, ZNHIT1, CNST, CASR, BPIFA1,
KIAA0513, ADAMTS5, N4BP3, KCNK10, GTF2H2C, SRP19, SNX19, FAM86C1P, CUX2, ADAMTSL2, RASSF4, ZNF202, SH3TC2, IFI6, RNMT, ELFN1, MIDN, ARSB, ATP5MF-PTCD1, CYP2S1, ZNF211, ZNF112, PLAC4, NRL, ZFP42,
LARP4, FAM120C, AFAP1, PPARA, ZNF480, UNC13A, ITPR3, CD53, ATF7, DFFB, CACNG1, UCP3, PDCD7, UBQLN4, TRAF1, CDK10, TRPA1, BARHL2, TMEM106B, MARCHF1, NUFIP2, H1-4, SWSAP1, ZC3H11A, M1AP,
MEOX1, IQSEC3, FZD3, ZNF213, HAUS2, APRT, EPHA10, THEM4, HSPA5, EIF4E3, GAB4, CIMIP5, MAB21L4, SLC18A1, STRN4, DOT1L, OLFML1, ZNF780A, SLC2A10, PTGER1, ANAPC2, SYNGR1, PLEKHG4B, PLA2G2D, GSKIP,
ZNF253, TPRX1, PDE10A, RECQL5, SERPINB13, SNED1, NSD1, C11orf91, KCNA3, LTBP1, GAD2, RRP15, ARL11, CREBRF, ARHGEF4, PLCXD3, SNHG28, ALG13, BAGE2, RTL5, TNS3, GMFB, KRTAP1-5, ZNF169, IVD,
PRR23A, CPEB2, KCNJ6, CNGA2, PEDS1-UBE2V1, BMP2, TRANK1, VPS13B, FNBP1L, VAMP5, IGFBP5, PLAAT5, TYW3, FRS2, SMAGP, QPRT, VILL, RCAN2, THSD4, ENAH, TNFRSF10D, CYB561A3, NABP1, C20orf202, GUCA1B,
DMPK, BCAM, RGS11, RPN2, BMI1, ZNF212, SGPL1, SNPH, CLEC4G, PLIN5, DTL, SH3PXD2A, LYRM7, AMMECR1, TRIM2, LCN10, PTPRT, KCNH3, GPR180, HOXC9, DNAJB2, TRIM54, PPP1R16B, POLR2E, ZYX,
CEND1, GTF2H5, PALM, DDA1, LCP1, VPS52, BCL2, PRKCSH, XK, XKR8, MAF, STX8, LRRC25, NUDT16, HAPLN1, SP2, JDP2, ENC1, FGF23, DNAAF19, LINC00598, SLITRK4, MBD4, ZNF559-ZNF177, FBXO41,
TMEM39B, CSF2RA, CYP20A1, SGCD, RASL10A, MICAL3, NTN5, FAM168B, GAB1, TPMT, ZNF134, SLC38A12, ATN1, PSMD7, FAXDC2, BAGE5, TTLL12, CHRAC1, SEC14L3, WDR7, FBXO48, PIK3R3, DSTYK, SLC16A6, B3GAT1,
RGS6, ANKH, TP53RK, ZFP3, TMEM92, NOVA1, PAX5, IL15, ZNF793, TECRL, DAAM2, CTPS2, HTRA3, TM9SF4, CNTD1, TRAK1, EPHB4, SLC8B1, MPZL1, ZNF512B, GATC, CSNK2A1, SLC13A4, TMED10, PRKAG1,
PLAT, ST8SIA3, DNASE1L2, MINDY2, KIAA1328, ARK2C, MAGEF1, ZNF776, RAB2A, MYRF, COL3A1, FANCI, DTX4, ZFP91, TMC7, ICOSLG, STRN, KCNK5, SIAH2, FA2H, HAP1, POGLUT1, UNC45A, CFAP44, SLC47A1,
CHD6, TMEM200B, VCL, ARFIP2, TEAD4, ACP2, TENM4, KMT5B, KCNN3, PTPN2, ANGPT2, YWHAH-AS1, NUTM2D, DNASE1, CXCL14, HMGN5, CYP26B1, MYOD1, TMED5, CMBL, ODF2L, RBM20, SPTLC2, SCN9A, UQCRB,
RAB3B, MS4A14, VTCN1, USB1, XPO5, FBF1, CELSR1, WDFY4, CNPY3, ATG7, ATP6AP1, SMCR8, DIAPH1, KIR2DS1, DEF8, ZNF831, TNFRSF10B, SLC25A23, TRIM46, PDRG1, IRF4, CYSLTR2, FPR3, CAMK1D, NTRK2,
SS18L1, CNOT2, ZNF74, POGK, MIEF1, PATZ1, ASH1L, GAN, FLRT2, KIR2DS4, OCM2, PKP4, KIF21B, MYSM1, EMB, GABRB2, HSPB6, PLGLB2, INPP5D, GIT1, IFI44L, LHX6, CSMD1, ACAN, SCN4A,
ZNF20, MR1, FBXO27, SLC38A5, SHISA7, SLC35E1, ZNF592, SPPL2B, ZBTB8B, SPSB4, ABI2, COPG1, TMSB15A, DPH3, SHISA9, UBL4A, SFMBT2, COLQ, LRCH4, TIGAR, PTPRJ, FYCO1, TEKT4P2, PANX2, GATAD2A,
WNT6, GJB4, TMEM97, TCEANC2, PPIL3, NOL6, ATP13A3, NWD1, TSHR, NFYC, GPC1, PHF5A, PYROXD1, NT5E, TCOF1, TRIM62, PAFAH2, ZBTB7A, PNMA2, ARID5B, SLC24A3, TNP1, CPEB3, MTMR11, ZNF696,
GABBR1, MAGIX, GNL1, CWC15, HP1BP3, H2AJ, LIFR, PDZD2, RPTOR, PRF1, FGFR3, GPRIN1, TSGA13, PRRG3, CNNM1, EIF4H, SLC16A7, EAF1, ATCAY, HMX1, PLEKHM3, PIK3C2A, PKHD1L1, SLC45A2, AATF,
NSL1, HLA-DOA, ITGA5, CREBBP, XRCC3, WWC1, SOX6, PLGLB1, C10orf55, CDH5, RTL4, BRPF3, MRPL17, BBS5, CXCL9, DOCK2, PADI2, CNR1, IPO9, MYO5A, GPR173, TCTA, KCTD16, SLC30A4, ADAM19,
TMEM117, B3GNT2, ZSCAN2, MAPRE3, SLC8A1, ZNF526, ATRNL1, SYNCRIP, KCNH4, GFRA1, LASP1, LRRC27, MATN1, GMPR2, MGLL, SLC36A1, BRCA2, MAPK4, F13A1, ZNF335, GSK3B, HNRNPD, C20orf203, CAPN13, GRIK2,
TFRC, PDE8B, DYRK2, CHTF8, POTEM, ARHGAP24, PTPRN2, USP2, IL1RN, EEF1E1, PFN2, NGFR, HOXC8, PUM2, EVC, GIMAP6, MEIS1, TP53INP2, TRAF7, LZTS3, ILRUN, MREG, LSAMP, RGPD4, PTGS1,
ABLIM1, UPP2, SPRY3, CFAP100, GABRB1, IFITM5, HDAC9, TNIK, CMTM4, RETREG3, MAEL, LONRF2, MAP1A, CEP126, CDC73, MARCHF4, FLT4, DYDC2, FBXO25, PLCB3, RACGAP1, TNKS, TYRO3, SLC22A11, TPD52L3,
ALS2CL, GTF2H2, TAOK1, AMER1, IGSF6, P2RX6, LINGO3, GANAB, SAR1B, SRBD1, PGM2, APOL6, CCK, A1CF, AGAP2, PODNL1, SIPA1L3, MTCL1, KLLN, EYS, TBC1D16, NACC1, PGRMC2, PRR3, RAB22A,
DNAJB5, BMF, SGSM2, PALM2AKAP2, ADGRF2P, AGFG1, KIAA1143, TEAD1, TNR, EGFL7, CPD, PAGR1, CCDC97, OCM, LOXL2, ZNF701, SLC28A3, IGF2BP1, TRIM14, INHBE, ERVV-1, ARHGAP32, DLG3, SLC4A1, ZNF621,
PRND, MFSD11, CCDC92, GANC, MECP2, BOK, MBL2, TSN, SEC24C, IL17RA, ATP13A4, ARAP1, RBM3, ACKR2, SPDEF, SERINC5, NLN, LIX1, WFIKKN2, MC2R, FURIN, PID1, GJC1, PHF6, NR3C1,
ADAMTS10, SPDYA, MEA1, ACRBP, PKIG, BAIAP2L2, RBBP9, GRAMD2A, ICA1L, MN1, NKX2-2, THRB, SRSF6, PARP9, PRKACA, ZNF737, ITFG2, ITGA2B, PPP3R1, CCT4, FAM86B1, ZNF490, CYP19A1, DLC1, CMKLR1,
KCTD21, ENTPD1, C2orf72, MEX3C, MED25, ZNF280B, PRRT2, LYNX1, RBM8A, GNAT1, TEC, TRIM59, PPM1D, SCN2B, TAGLN, SLITRK1, PDK3, GDF1, ELAPOR2, ARHGEF15, BCAP29, C16orf82, LRPAP1, PSMA1, BCAS1,
FKBP4, SENP5, LGI2, CD84, NUP43, YARS1, MED29, USH2A, TSPAN11, PIP4K2A, PGM5, UBR2, STXBP1, FAM199X, SMPD3, SMARCC2, MTCH1, HPDL, COX19, AFAP1L2, P2RX7, ZNF740, HIPK2, NID2, DGKG,
ZNF282, ALDH5A1, GSTM4, SLC5A1, EEF2K, VENTX, HPGDS, PYCR3, PCYT1A, KCNIP3, UQCR11, AGO1, RBM4, ADH6, SBNO1, CPM, PRDM2, KCNH8, BRD3, KIDINS220, UBR7, BRD4, ZMIZ1, OPRK1, NINJ1,
VWA5A, RRP7A, MRPS18A, SCAMP4, GNE, PLAC8L1, DZIP1, ALKBH1, ZBP1, UBE2V1, SPRN, SPINK4, PPP3R2, GNAZ, PDK2, BRSK1, CDIN1, C9orf85, ZNF195, ILDR2, C3orf70, ZNF200, ERCC4, ZNF678, CCDC9B,
PSMB11, RBM23, ALG1, ENDOD1, ZFX, RNF150, IQSEC1, INPP5F, EEFSEC, NKX2-5, PTPN14, WDR20, SRR, KCNQ4, SETBP1, PANK3, DCLK1, SLC7A11, PKIB, MRPL52, SLC7A1, RAB27B, HLA-DPB1, ARL4C, DCC,
MARK4, TSC1, RWDD2B, CTDSP2, RHOBTB2, SLC8A2, TCHP, SPCS3, HOXB8, CALN1, AKT2, IMPA1, SHISA6, HRH4, KIR3DS1, CACYBP, CDH6, VWA5B2, RNF216, ARHGAP26, IQGAP1, GARIN5B, VWA3A, ANTXR1, HACD3,
B3GALT4, MTMR7, LUZP2, INA, MRPL57, RPL22L1, BAHCC1, CHRNB2, ADRB2, DNAJC18, MDM4, VAX1, LRRC46, SIGLEC8, SLC34A1, FAM174C, RPS29, BICRA, RASL10B, BAHD1, MKI67, SPON1, ENTPD7, C2CD2, SLCO2B1,
SWI5, AADACL4, VCF1, CD164, LUZP1, ERCC1, TMEM144, NCBP2, NEIL2, OPN5, CRIPTO, SLC23A1, MROH6, TTLL6, SEC14L5, GCNT2, CABLES1, SNRNP35, ARHGAP30, FOXN3, CISD3, ADAM22, ARHGAP44, EIF5AL1, TPCN2,
HOXD13, CRTAP, HCCS, LGALS8, HMGB3, MAX, DPYSL2, SH2D2A, PSTPIP2, LCOR, PDSS2, GFRA2, PAG1, SOX12, JMY, COL11A1, ABAT, NCOR1, CCDC71L, ATP11A, RBM41, UBAP2L, ARHGAP20, GJD4, PAK6-AS1,
OLFML2A, CHMP6, CCDC3, STAT6, SLC35A4, AEBP1, MARVELD1, FMNL3, TAPT1, ZBTB8A, TRIM6, KCNA1, SLAMF8, DOLPP1, FZD2, LCE3E, FADS1, DPPA3, CDK6, MED22, PANK1, FOXL2NB, CCDC170, FBXO42, CBFA2T2,
PRKCA, ALX4, IPPK, TRAF3, CEP162, TNFSF8, KPRP, CACNA1E, CES2, NKD1, CDC42BPA, TTC28, GBF1, LINC02693, PHF21A, TACR1, ZNF90, ZNF845, MAFG, LAPTM5, PLAGL2, GAB2, FZR1, RSL1D1, THPO,
JMJD8, PPHLN1, INKA2, ZNF618, CR1, SLC22A13, FMN1, SLC12A6, CKAP2L, ZC4H2, YY2, UBA6, BET1, YAF2, SPART, UBD, FECH, GGCX, LNPK, UNC45B, UNC5C, MINK1, GINS4, XPNPEP3, INPP5E,
UBE2D4, FAM8A1, EEF2, GNG12, CLLU1, PGAM2, SLC39A8, NECAB2, TTBK1, GALNT17, ARSD, CACNA1C, LRRC10B, DNAJC16, WWC2, SLCO2A1, C17orf107, MMD2, RPP14, RGPD5, CCNT2, APOBEC3F, POMGNT1, WHAMM, ADD1,
BNC2, ATP7A, SERHL2, SP7, SAMD12, ANO7, RAB3D, STS, ATG13, SAMD7, ACTN4, TONSL, IL2RB, GRIN2A, RNF44, LDB3, NFX1, SLC5A7, MDFIC, ALDH3A2, CNTNAP2, SLC12A7, SYS1, ZNF25, ZNF530,
SKI, PPP6R1, GSDMA, KBTBD8, TGFA, ZBTB18, DGAT1, GYPA, MDGA1, SIDT1, SERTAD2, SNRNP25, LRRC10, TRIM27, EFCC1, NEXMIF, FERRY3, PNPT1, APLN, ADRA1A, ACER1, KIF1C, PAX7, RAPGEF3, CELF3,
ZNF652, DDX42, MAP3K2, TMEM231, CUEDC1, INSR, NPC1L1, COMMD3-BMI1, PLAAT2, TRIL, UNC13B, NRSN1, PPRC1, VMP1, C15orf32, CCBE1, PDE11A, TACC1, ATP2B2, POLR3H, MEST, GABRA1, CERK, PTGIS, FNDC3A,
DRC4, SLC26A1, MSI1, EPB41, CSRNP3, THEMIS, RHOJ, PGM1, EZH1, ADCYAP1R1, EGFR, NKAIN1, MYLK3, AP1S3, PTGFRN, TYSND1, FUT9, KNG1, GALNT6, CLDN9, RERE, SZRD1, CHMP1B, STAG3L3, PLEC,
KSR1, CLEC4D, LYPD6, DIRAS1, LRP12, AK9, WNK3, CMTR1, CHIT1, ELFN2, IFT57, DGKE, MPIG6B, RTEL1, STMN3, PRLR, LBX1, FNDC3B, PLLP, SLC36A3, HTR5A, CUX1, SIK2, MTNR1B, CAPN5,
ZNF324B, SLC30A8, CD86, CYP4A11, THEM6, RNF34, SIRAL1, ARHGAP23, TMEM196, TNNI1, COASY, B3GALT6, KMT2D, YRDC, TRAPPC2, KATNB1, ZDHHC15, EDA, CGN, PLEKHA1, MAGI3, B4GALNT1, SF3A3, ADAMTS4, ZNF827,
STX17, GPRC5B, CIB2, AKNA, FOXN1, RABL3, KPNA4, RUNDC1, MLKL, ZNF174, DCTN5, PSMD11, DNAAF6, CD34, MBD1, URGCP, MACF1, IKZF1, CACNG2, NFAM1, SLC7A8, FAM3A, AFF2, ROR1, HAS3,
CYP4X1, PACSIN1, NKAIN2, RGMB, SSR1, ASB13, SGSM3, DNAJB12, SNX1, DNAJC22, PAFAH1B2, MYOM3, ULBP1, ARL5B, IL1B, OPCML, NXF3, DCTN2, ST7L, POU6F1, SLC36A2, TIE1, DERL3, HAVCR2, VAPB,
SORD, EPPIN, SNAP25, RBFOX3, VPS13A, PTGIR, GNB4, KCND1, SEMA4D, RASGRP4, SMAD2, SLC39A14, SYN2, ARL4A, HCFC1, TPSD1, STK35, TJAP1, CLDN6, KIAA1755, ENTREP2, NT5M, LPP, LPGAT1, NCALD,
CCND1, MAN1C1, MEFV, LRIT2, PPP1R9A, MAP3K9, TMEM26, MAL, MYO1F, C21orf91, PTGER3, SPOUT1, TAF2, FAT3, NID1, ZNF513, SEC61B, KCNQ5, SYT9, SLC27A5, RFC2, GPR62, OR2C3, ACVR2A, KRTAP4-4,
NXF1, CEP63, SNN, MAP9, ROGDI, SLC25A36, ZNF319, FCRL5, MYRIP, DCAF16, SEMA3E, SERPINE1, PHLDB2, UBA1, USP40, C4orf51, RINL, ACOT13, FAM53B, IQCJ, SCG2, SRRM3, RNF217, SNX20, NIPSNAP1,
GDF11, AQP4, CATSPER1, NUTM2G, SATL1, MAPRE2, FAM163B, EMILIN2, ZNF687, POM121C, SNX21, CEMIP, MCTP2, IRGQ, NETO1, FBXL18, BRPF1, PPBP, OGG1, CDV3, TMEM169, PUSL1, LRRC14, NOM1, COL5A2,
SZT2, MINAR1, EIF5A, STC1, CD276, DVL3, B3GALNT2, RASAL2, PEAK1, PCYT2, IGF1R, BCLAF1, FAM110B, TBC1D12, NELL2, RGPD8, DNAJC14, NRSN2, IFITM10, CDK5RAP1, ZNF829, FAM219A, P2RX5, ISLR2, PLPP5,
GALNT12, ATP13A1, CYRIB, CCDC184, FBRS, COG5, CD244, RASSF8, RILPL1, GLRX3, PLEKHH1, GLDN, CCDC136, PDCD4, ZNF670, HAUS5, BCLAF3, DIDO1, CLEC12B, XDH, NONO, SPAG9, GJB2, RNF185, ICOS,
DES, WAS, SAMD10, XRRA1, HUWE1, ARF1, TET3, PHTF2, PKD1L1, CYP46A1, CFAP119, OPA3, PIP5K1C, PRDM1, XRN1, OPALIN, EGLN1, FAM193B, KCTD3, YY1, DHCR24, CD79B, GJA4, MYLK2, FAM120AOS,
CTDSPL, SMG1, PGPEP1, RHBG, TRAM2, ANXA3, MAPT, CD247, JOSD1, STXBP5L, C1GALT1, ACVR2B, PKD1, STUM, RGS14, BTBD7, G6PD, QPCTL, FAM167A, SORCS2, OR4C13, EYA3, CACNG8, UBR3, IL13RA1,
OTX1, TMEM79, TMEM151A, RFX4, SLC25A43, LSG1, ABHD17C, CRAMP1, C1QB, BTN3A3, ZNF671, IQCE, ABCB8, WNT10B, OTOP2, UBE2Z, MPRIP, DENND11, MPPED2, PRMT2, HIP1, PLEKHG2, CHST3, FXR2, CCDC117,
ABCA10, SAPCD2, TMEM132B, MMAA, ZNF276, TNFSF15, GRIK3, ALDOA, PLEKHG5, AASS, CHD1, HSD3B1, RAX2, ZFP90, RBPMS2, C5orf22, IQCK, ITGA3, ABHD14B, PXDN, SPNS2, ZKSCAN8, PROM2, LIF, CD3E,
RIMS3, NLGN4X, HMGXB3, MYH11, XRCC5, MUC7, ZNF576, NPTX2, UBE2H, HYCC2, URB1, INTS2, SRSF3, RORA, ILK, TLE6, HID1, TMEM135, SLC52A1, DUSP4, AQP2, STAU1, BAGE4, ZNF721, IDO1,
CLMP, EN2, SUSD5, TGM2, PDE2A, ZNF655, ITK, GNA12, LSM12, C1QTNF6, ATP11B, PNMA8B, MGRN1, LRRTM2, BTN3A2, MAVS, ANKS1A, KAZN, GK5, CELF2, TOLLIP, TMEM129, ERBB3, EPCIP, PHACTR3,
FIBCD1, ZNF461, BAZ2A, CTSH, DENND6A, SH3D19, CXADR, EDNRA, CCDC120, ZNF445, C6orf15, EPHB1, DUSP13B, SEPTIN8, ZNF135, SUPT7L, CDC42BPB, MXD3, GGT7, USP9X, ZNF449, TMEM127, PGAP4, ACADSB, ENPP6,
CACNA1D, FGF11, DDX6, PTCD1, SNX29, HDAC11, KCNK3, UBXN7, ITGA2, GRAMD1A, VANGL1, ASXL1, RELL2, PHYHD1, ASB11, ZNF280A, ACP4, ATAT1, POU2F1, ZNF584, ZNF470, ENPP5, SLC24A1, GLRA2, MYH9,
SLA, CNN1, GPC2, ERGIC1, P2RY8, STAT1, VAT1L, FOXA1, ZNF365, ELOVL7, USP12, RHBDL3, GSTM3, NEO1, SECISBP2L, ZDHHC3, PAX8, OAF, UPF3A, MLLT6, FSCN1, ZNHIT6, UMPS, NAIF1, POMT2,
XXYLT1, IPO13, ARPIN-AP3S2, AKAP13, THSD7A, AGK, BACE2, GTF2I, ERGIC2, KIF5B, WNK4, ABI1, GUCA2A, ELF1, H2BW2, BHLHE40, ZHX3, CTNS, TNFRSF9, KCNC1, ERLIN2, NAA40, NANOS1, ZNRF2, TIPE1,
ENOSF1, SH3BP2, EYA2, DSEL, KIR2DS3, AOC1, CSTA, HCFC1R1, DOC2A, DDX11, UST, CLEC1A, LPIN2, TMEM151B, PRKAR1A, SNX27, FGB, CDKN2B, ATG16L1, TRAF6, METTL2A, TMEM8B, TMEM242, ZNFX1, C1orf21,
CTSA, RPS6KL1, CWC27, SLC31A1, CD96, EAPP, ZNF177, ABL2, GDNF, ZNF620, GPR6, LINC01565, PDXDC1, EHBP1, SASH3, TBXT, ZNF629, PIAS3, MFSD6L, PBLD, F2RL2, GCKR, KSR2, ZNF185, EARS2,
SLC7A6, PAIP2B, PTCH1, TSPAN3, LIMK1, KCNS1, VANGL2, TRIM56, VPS53, VPS37A, CILK1, BCL2L10, DUSP19, TP53TG3B, SV2B, SHROOM3, ANKRD54, PCDH7, IFRD1, ZFP14, GIGYF2, MSL3, SDK2, ADGRG1, DDHD1,
WDR91, POM121, DUSP3, ARID2, RTL1, BAP1, SIRPA, OPRL1, TMUB2, ARGFX, GAL3ST3, HAND1, HIGD1A, DNAJC6, ASB8, ATXN3, ZNF579, CIAO1, HEG1, TFDP2, FBXL20, ERC2, RIMKLB, ONECUT2, GDAP2,
LRRC59, DIS3, SLC46A1, MRPL49, DHTKD1, FOXA2, TSR1, GGA3, MAK16, SIRPB1, PER2, SERBP1, ARHGEF11, SLC35E2A, ARHGAP9, YEATS2, SPCS2, NAV3, SF3B3, WDR1, GOLM2, RAB5B, TMEM192, SESTD1, TPM4,
GFPT2, DNAJC8, NF1, PPM1M, PKLR, SMYD4, TYK2, PDCD2, ANKS4B, POLR3B, CHST6, PMEPA1, FOXK2, STMN1, ZNF578, TEX261, GABRB3, ELAVL3, LHFPL5, KDM5B, ARHGAP25, ZKSCAN5, EPN2, UBOX5, PLEKHA8,
GNAO1, PORCN, KIR2DS2, SLC52A2, MYO1D, AKIRIN1, CYB5D1, CDC42EP1, SERPINF2, C22orf46P, IL17C, SEMA5A, SRPRA, ATP8A2, FOXP3, GLUD1, PDE7B, RB1CC1, BRWD1, KIR2DS5, TRAK2, PHF2, PRSS12, ZMYM2, OTP,
SPOCK2, CBX6, AP3S2, HOXA7, PPP1R17, REXO1L1P, SAMD9L, BTN3A1, PPARGC1A, DCTD, ATP8B2, C5orf63, ANP32B, MCFD2, MFAP4, XPO4, ATRN, CELF5, HUNK, ITPK1, MICALL1, GIPC3, ZMYND8, FIMP1, PIM1,
CTSS, SNX8, GEMIN4, RAB11FIP1, SARS1, PRSS22, TMEM132E-DT, SYN1, CAPN15, DCAF12L2, TPCN1

Gene list: hsa-miR-3147
